Organism: Caenorhabditis elegans
Source: Alliance of Genome Resources disease annotations
Evidence codes: IEA electronic annotation; IMP mutant phenotype

Associated genes (8):
- ddb-1 (DNA damage-binding protein 1): implicated, IMP PMID:17145765
- polh-1 (DNA polymerase eta): implicated via orthology, IEA based on PolH (Dme), RAD30 (Sce)
- xpa-1 (XPA C-terminal domain-containing protein): implicated, IMP PMID:38664429 | implicated via orthology, IEA based on XPA (Hsa)
- xpb-1 (General transcription and DNA repair factor IIH helicase/translocase subunit XPB): implicated via orthology, IEA based on ERCC3 (Hsa), SSL2 (Sce), hay (Dme)
- xpc-1: implicated via orthology, IEA based on RAD4 (Sce), XPC (Hsa) | implicated, IMP (tm3886) PMID:20463888
- xpd-1 (General transcription and DNA repair factor IIH helicase subunit XPD): implicated via orthology, IEA based on ERCC2 (Hsa), RAD3 (Sce), Xpd (Dme)
- xpf-1 (DNA repair endonuclease XPF): implicated via orthology, IEA based on ERCC4 (Hsa) | implicated, IMP PMID:38664429; IMP PMID:33440146; IMP (tm2842) PMID:33440146
- xpg-1: implicated, IMP (tm1682) PMID:38664429 | implicated via orthology, IEA based on RAD2 (Sce)

Further genes annotated to more specific terms (3):
ercc-1, F53H4.6, csb-1

Disease: xeroderma pigmentosum
A syndrome that is characterized by a deficiency in the ability to repair ultraviolet damage that has material basis in autosomal recessive inheritance of DNA repair.
Identifier: DOID:0050427
Synonyms: Kaposi's disease; Kaposi disease
Parent terms: is a autosomal recessive disease; is a pre-malignant neoplasm; is a pigmentation disease; is a syndrome; is a photosensitivity disease; is a Skin Abnormalities; is a Genetic Skin Diseases; is a DNA Repair-Deficiency Disorders
Child terms with annotated genes: XFE progeroid syndrome (2); xeroderma pigmentosum group A (2); xeroderma pigmentosum group C (1); xeroderma pigmentosum group D (1); xeroderma pigmentosum variant type (1); xeroderma pigmentosum group F (1); xeroderma pigmentosum group G (1); xeroderma pigmentosum group B (1); De Sanctis-Cacchione syndrome (2)
